protein complex scaffold activity
Macaca mulatta, Gene Ontology annotations

A structural molecule activity of a protein-containing complex component that serves to hold the complex together. Protein complex scaffolds are integral members of complexes.

Identifier: GO:0140378
Synonyms: protein-complex scaffolding activity; protein-containing complex scaffold activity
Parent terms: is a structural molecule activity
Child terms with annotated genes: MAP kinase scaffold activity (9); ubiquitin ligase complex scaffold activity (9)
Aspect: molecular function
Evidence codes: IBA biological aspect of ancestor; IEA electronic annotation

Genes annotated directly (1):
- CCDC6 (coiled-coil domain containing 6): enables, IEA

Genes annotated directly: enables, IBA (39):
TAF6L, TIMM44, TAF5L, COMMD9, COPS2, RMC1, COMMD10, PPFIBP2, POLDIP2, TAF9B, PPP4R1, TAF10, PPP2R1A, TERF2IP, ARCN1, LOC699403, PPFIA3, RAD1, TAF6, CHPF2, PPFIA4, TADA1, LOC699342, BRK1, TAF12,
LOC712324, PPFIA1, ARPC2, PPFIBP1, RICTOR, COMMD1, COMMD2, COMMD5, COMMD8, TAF5, CHPF, PPP2R1B, PPFIA2, COMMD7

Further genes annotated to more specific terms (18):
AKAP13 CUL1 CUL2 CUL3 CUL4A CUL4B CUL5 CUL7 CUL9 DDB1 IQGAP1 KSR2 MAP2K1 MAP2K2 MAPK8IP1 MAPK8IP2 MAPK8IP3 SPAG9
